# transcription initiation-coupled chromatin remodeling

Organism: Arabidopsis thaliana
Source: Gene Ontology annotations
Aspect: biological process
Evidence codes: IBA biological aspect of ancestor; IDA direct assay; IMP mutant phenotype

An epigenetic mechanism of regulation of gene expression that involves chromatin remodeling to capacitate gene expression by either modifying the chromatin fiber, the nucleosomal histones, or the DNA.

Genes annotated directly (5):
- AT1G71730 (uncharacterized protein): involved in, IDA PMID:17151888; IBA
- B160 (protein B160): acts upstream of or within negative effect, IMP PMID:33604650
- EMF1 (embryonic flower 1 (EMF1)): acts upstream of or within, IMP PMID:18281509 | involved in, IBA
- CLF (SET domain-containing protein): acts upstream of or within, IMP PMID:16527743
- FIE (Transducin/WD40 repeat-like superfamily protein): acts upstream of or within, IMP PMID:16527743

Genes annotated directly: involved in, IBA (4):
AT1G05910, AT3G15120, WDR5a, WDR5b

Identifier: GO:0045815
Synonyms: chromatin-mediated maintenance of transcription; epigenetic maintenance of chromatin in transcription-competent conformation; maintenance of chromatin in transcription-competent conformation; transciptional initiation-coupled chromatin remodeling; transcription initiation coupled chromatin remodeling; transcription initiation coupled chromatin remodelling
Parent terms: is a positive regulation of gene expression, epigenetic; part of transcription initiation at RNA polymerase II promoter
